# short-chain fatty acid catabolic process

Organism: Homo sapiens
Source: miEAA, miRPathDB GO Biological process mature

microRNAs (2):
hsa-miR-155-5p, hsa-miR-455-5p
